# carboxy-lyase activity

Organism: Escherichia coli K-12
Source: Gene Ontology annotations
Aspect: molecular function
Evidence codes: IBA biological aspect of ancestor; IDA direct assay; IEA electronic annotation; ISS sequence or structural similarity

Catalysis of the nonhydrolytic addition or removal of a carboxyl group to or from a compound.

Genes annotated directly (3):
- pyrF (orotidine-5'-phosphate decarboxylase): enables, IDA PMID:6355062
- scpB (methylmalonyl-CoA decarboxylase): enables, ISS
- ubiX (flavin prenyltransferase): enables, IBA

Genes annotated directly: enables, IEA (11):
adiA, arnA, cadA, gadA, gadB, ldcC, lysA, speC, speF, ubiD, ulaD

Further genes annotated to more specific terms (17):
- dfp (fused 4'-phosphopantothenoylcysteine decarboxylase and phosphopantothenoylcysteine synthetase)
- eda (KHG/KDPG aldolase)
- gcl (glyoxylate carboligase)
- hemE (uroporphyrinogen decarboxylase)
- MadA
- maeA (malate dehydrogenase (oxaloacetate-decarboxylating))
- maeB (malate dehydrogenase (oxaloacetate-decarboxylating) (NADP(+)))
- oxc (oxalyl-CoA decarboxylase)
- panD (aspartate 1-decarboxylase proenzyme)
- pck (phosphoenolpyruvate carboxykinase (ATP))
- ppc (phosphoenolpyruvate carboxylase)
- psd (phosphatidylserine decarboxylase proenzyme)
- purK (5-(carboxyamino)imidazole ribonucleotide synthase)
- sgbH (3-keto-L-gulonate-6-phosphate decarboxylase SgbH)
- speA (biosynthetic arginine decarboxylase)
- speD (S-adenosylmethionine decarboxylase proenzyme)
- trpC (fused indole-3-glycerol phosphate synthase/phosphoribosylanthranilate isomerase)

Identifier: GO:0016831
Synonyms: decarboxylase activity
Parent terms: is a carbon-carbon lyase activity
Child terms with annotated genes: adenosylmethionine decarboxylase activity (1); aspartate 1-decarboxylase activity (1); glutamate decarboxylase activity (2); indole-3-glycerol-phosphate synthase activity (1); methyl/ethyl malonyl-CoA decarboxylase activity (1); ornithine decarboxylase activity (2); orotidine-5'-phosphate decarboxylase activity (3); phosphatidylserine decarboxylase activity (1); phosphoenolpyruvate carboxykinase activity (2); phosphopantothenoylcysteine decarboxylase activity (1); phosphoribosylaminoimidazole carboxylase activity (1); uroporphyrinogen decarboxylase activity (1); 4-hydroxy-3-polyprenylbenzoate decarboxylase activity (1); arginine decarboxylase activity (2); diaminopimelate decarboxylase activity (1); lysine decarboxylase activity (2); oxaloacetate decarboxylase activity (3); oxalyl-CoA decarboxylase activity (1); tartronate-semialdehyde synthase activity (1); 3-dehydro-L-gulonate-6-phosphate decarboxylase activity (2); malolactic enzyme activity (1); UDP-glucuronate decarboxylase activity (1); malonyl-CoA decarboxylase activity (1)
